pulmonary venoocclusive disease
Danio rerio, Alliance of Genome Resources disease annotations

A pulmonary hypertension that is characterized by pulmonary venous constriction or occlusion, resulting in pulmonary hypertension.

Identifier: DOID:5453
Synonyms: pulmonary veno-occlusive disease; pulmonary veno-occlusive diseases; pulmonary venoocclusive diseases; PVOD
Parent terms: is a pulmonary hypertension
Child terms with annotated genes: pulmonary venoocclusive disease 1 (2); pulmonary venoocclusive disease 2 (1)
Evidence codes: IEA electronic annotation

Associated genes (11):
- aplnra (apelin receptor a): implicated via orthology, IEA based on Aplnr (Mmu)
- aplnrb (apelin receptor b): implicated via orthology, IEA based on Aplnr (Mmu)
- atf4a (activating transcription factor 4a): marker via orthology, IEA based on Atf4 (Rno)
- atf4b (activating transcription factor 4b): marker via orthology, IEA based on Atf4 (Rno)
- ddit3 (DNA damage inducible transcript 3): marker via orthology, IEA based on DDIT3 (Hsa)
- eif2ak2 (eukaryotic translation initiation factor 2-alpha kinase 2): marker via orthology, IEA based on Eif2ak2 (Rno)
- eif2ak3 (eukaryotic translation initiation factor 2 alpha kinase 3): marker via orthology, IEA based on Eif2ak3 (Rno)
- eif2ak4 (eukaryotic translation initiation factor 2 alpha kinase 4): marker via orthology, IEA based on Eif2ak4 (Rno); IEA based on EIF2AK4 (Hsa)
- erg (ETS transcription factor ERG): marker via orthology, IEA based on ERG (Hsa), Erg (Rno)
- hmox1a (heme oxygenase 1a): marker via orthology, IEA based on HMOX1 (Hsa), Hmox1 (Rno)
- hmox1b (heme oxygenase 1b): marker via orthology, IEA based on HMOX1 (Hsa)

Further genes annotated to more specific terms (2):
- bmpr2a (bone morphogenetic protein receptor type 2a)
- bmpr2b (bone morphogenetic protein receptor type 2b)
